CDK INHIBITOR 4.35
Homo sapiens, DGIdb

Targets (7):
- CDK1 (cyclin dependent kinase 1): inhibitor; GuideToPharmacology
- CDK2 (cyclin dependent kinase 2): inhibitor; GuideToPharmacology
- CDK4 (cyclin dependent kinase 4): inhibitor; GuideToPharmacology
- CDK5 (cyclin dependent kinase 5): inhibitor; GuideToPharmacology
- CDK9 (cyclin dependent kinase 9): inhibitor; GuideToPharmacology
- CHEK2 (checkpoint kinase 2): inhibitor; GuideToPharmacology
- CSNK1D (casein kinase 1 delta): inhibitor; GuideToPharmacology
